Insulin Resistance
Homo sapiens, DisGeNET, all sources

UMLS: C0021655
Class: Pathologic Function

Score 0.3 or more (64):
INSR, PIK3R1, ACACB, ADRB2, CD36, LEP, LEPR, NOS3, PRKAA1, PTEN, SREBF1, TNF, ADIPOQ, SIRT1, HMGA1, IGFALS, IRS1, KCNJ11, LIPC, PPARG, PTPN1, IRS2, RETN, AHR, AR,
STS, C3, CASP1, CD40, CD68, CPE, CTF1, EGFR, GCK, GH1, GNAS, GPX3, HMOX1, NR4A1, HSD11B1, IGFBP2, INS, PDX1, ITGAM, MC4R, MRC1, PLTP, PPARA, PRKAA2, PRKAR1A,
CCL2, SELENOP, SLC2A4, SOD2, SREBF2, XBP1, NR4A3, CD163, MFN2, BSCL2, TRIB3, NEIL1, KLF14, METRNL

Score 0.1 to 0.3 (98):
ACACA, ADORA1, AGTR2, ALDH2, APOC3, FAS, ARG1, ATM, BAD, BDKRB1, CASP3, CASP8, CNR1, CNTF, DRD1, FABP4, FOXO1, G6PD, HSPD1, IKBKB, IL1B, IL6, INPPL1, KCNMB1, NOS2,
SERPINE1, SERPINF1, PMCH, PRKCB, PRKCD, PRKCQ, MAPK3, RELA, SCD, SI, STK11, SYN1, TF, APLN, FGF19, PPARGC1A, PRDX3, SIRT4, COQ2, FIS1, PLAC8, PARL, HAMP, PLEKHS1, SLC27A1,
ADCY3, AKT2, CAV1, CLCNKB, CYP19A1, DBH, DOCK1, FOS, GCGR, GPD2, HNF4A, HSD3B2, IGF1, LIPE, LMNA, MTNR1B, NEUROD1, PAX4, ENPP1, PMM2, POLD1, PPP1R3A, MSMO1, SLC2A2, SLC12A3,
ABCC8, HNF1A, HNF1B, TCF7L2, WFS1, WRN, XRCC4, ALMS1, MAPK8IP1, TBC1D4, GPC6, ZMPSTE24, AGPAT2, IGF2BP2, PCBP3, PRMT7, ASXL2, LMNB2, CEP19, SLC30A8, CAVIN1, NSMCE2, LINC02346
